Organism: Mus musculus
Source: miEAA, miRPathDB GO Biological process mature

microRNAs (9):
- mmu-miR-135a-5p
- mmu-miR-135b-5p
- mmu-miR-23a-3p
- mmu-miR-23b-3p
- mmu-miR-449b
- mmu-miR-449c-5p
- mmu-miR-511-5p
- mmu-miR-532-5p
- mmu-miR-582-5p

microRNA set: embryonic hindlimb morphogenesis
